Organism: Caenorhabditis elegans
Source: WormBase anatomy annotations

Genes expressed here (46):
- arl-13 (ADP-ribosylation factor-like protein 13B): WBPaper00024444 | enriched, WBPaper00061340
- arl-6 (ADP-ribosylation factor-like protein 6): WBPaper00024444
- atat-2 (Alpha-tubulin N-acetyltransferase 2): WBPaper00037771 | enriched, WBPaper00061340
- bbs-5 (BBSome complex member bbs-5): WBPaper00013451 | enriched, WBPaper00061340
- che-13 (Intraflagellar transport protein che-13): WBPaper00005786 | enriched, WBPaper00061340
- che-2 (WD_REPEATS_REGION domain-containing protein): WBPaper00003761 | enriched, WBPaper00061340
- daf-7 (Dauer larva development regulatory growth factor daf-7): WBPaper00045859
- dhc-3 (Dynein Heavy Chain): WBPaper00039784; WBPaper00060815 | enriched, WBPaper00061340
- dyla-1 (DYnein Light chain, Axonemal p28 type): WBPaper00039784 | enriched, WBPaper00061340
- dylt-2 (Tctex1 domain-containing protein 2): WBPaper00025051 | enriched, WBPaper00061340
- dyrb-1 (Dynein light chain roadblock): WBPaper00039784
- eat-20 (Abnormal pharyngeal pumping eat-20): WBPaper00003907
- eat-4 (Major facilitator superfamily (MFS) profile domain-containing protein;putative vesicular glutamate transporter eat-4): WBPaper00003349; WBPaper00044482; WBPaper00060815
- efhc-1 (DM10 domain-containing protein): WBPaper00049670; WBPaper00056339 | enriched, WBPaper00061340
- egl-43 (Zinc finger protein egl-43): WBPaper00003422 | enriched, WBPaper00061340
- exc-7 (RRM domain-containing protein): WBPaper00058767
- goa-1 (Guanine nucleotide-binding protein G(o) subunit alpha): WBPaper00002141
- klp-6 (Kinesin-like protein): WBPaper00060815 | enriched, WBPaper00061340
- lin-41 (Protein lin-41): WBPaper00061922
- mapk-15 (Mitogen-activated protein kinase 15): WBPaper00051560; WBPaper00053550 | enriched, WBPaper00061340
- nphp-2 (ANK_REP_REGION domain-containing protein): WBPaper00046152
- npr-1 (Neuropeptide receptor npr-1): WBPaper00005512
- npr-2 (G-protein coupled receptors family 1 profile domain-containing protein): WBPaper00046166
- ocr-4 (Ion transport domain-containing protein): WBPaper00005350; WBPaper00050233 | enriched, WBPaper00061340
- oig-1 (Immunoglobulin domain-containing protein oig-1): uncertain
- osm-5 (Intraflagellar transport protein 88 homolog): WBPaper00004603 | enriched, WBPaper00061340
- osm-6 (Intraflagellar transport protein 52 C-terminal domain-containing protein): WBPaper00002980 | enriched, WBPaper00061340
- osm-9 (Ion transport domain-containing protein): WBPaper00002930; WBPaper00029131; WBPaper00060815 | enriched, WBPaper00061340
- pcrg-1 (Parkin coregulated gene protein homolog): WBPaper00049670 | enriched, WBPaper00061340
- pdfr-1 (Calcitonin receptor-like protein 1): WBPaper00031656
- sax-3 (Protein sax-3): WBPaper00002997; WBPaper00060815
- sax-7 (Fibronectin type-III domain-containing protein;Neuroglian): uncertain
- sox-3 (Transcription factor sox-3): WBPaper00047042 | enriched, WBPaper00061340
- spsb-1 (B30.2/SPRY domain-containing protein;SPRY domain-containing SOCS box protein 1;SPRY domain-containing SOCS box protein 4): uncertain, WBPaper00044287
- sra-35 (Serpentine Receptor, class T): WBPaper00053510
- srg-5 (Serpentine receptor class gamma-5): WBPaper00053510
- sru-1 (Serpentine Receptor, class U): WBPaper00053510
- tba-9 (Tubulin alpha chain): WBPaper00036195
- tbb-4 (Tubulin beta-4 chain): WBPaper00036195 | enriched, WBPaper00061340
- trpa-1 (Ion transport domain-containing protein;Transient receptor potential cation channel subfamily A member 1 homolog): WBPaper00029313
- ttll-11 (Tubulin polyglutamylase ttll-11): WBPaper00053343
- tub-1 (Tubby protein homolog 1): WBPaper00025051 | uncertain, WBPaper00026699
- tyra-3 (G-protein coupled receptors family 1 profile domain-containing protein): WBPaper00038234 | enriched, WBPaper00061340
- unc-103 (Cyclic nucleotide-binding domain-containing protein;Potassium voltage-gated channel unc-103): WBPaper00027020
- unc-5 (Netrin receptor unc-5): WBPaper00003924
- zfh-2 (Zinc Finger and Homeobox;Zinc finger homeobox protein 4;Zinc finger protein): WBPaper00060123 | enriched, WBPaper00061340

Genes expressed here: WBPaper00024994 | enriched, WBPaper00061340 (5):
nphp-1, clc-6, jbts-14, C33A12.4, nphp-4

Genes expressed here: WBPaper00060123 (16):
- ceh-89 (Homeodomain-only protein)
- ceh-44 (Homeobox protein cut-like ceh-44)
- ceh-82 (Homeobox domain-containing protein)
- ceh-74 (Homeobox domain-containing protein)
- ceh-21 (Homeobox protein ceh-21)
- ceh-18 (Homeobox protein ceh-18;POU domain protein)
- ceh-58 (Homeobox domain-containing protein)
- ceh-100 (Homeobox domain-containing protein)
- ceh-30 (Homeobox protein ceh-30)
- ceh-38 (Homeobox protein ceh-38;One cut domain family member)
- ceh-39 (Homeobox protein ceh-39)
- ceh-88 (Homeobox domain-containing protein)
- ceh-41 (Homeobox domain-containing protein)
- vab-3 (Paired box protein 6 homolog)
- nsy-7 (Transcription factor nsy-7)
- ceh-48 (One cut domain family member)

Genes expressed here: WBPaper00060815 (4):
ocr-2, acc-2, trp-4, flp-12

Genes expressed here: enriched, WBPaper00061340 (272):
acp-1, acr-20, aqp-12, arcp-1, arl-3, arrd-16, arrd-6, B0198.2, B0416.3, bbs-1, bbs-2, bbs-4, bbs-8, bbs-9, bug-1, C01G5.25, C03A7.2, C06C3.3, C09F5.1, C11D2.3, C18D4.6, C27A2.8, C27D6.1, C31H5.5, C33A12.3,
C43H6.6, C45G9.11, C45G9.14, C45G9.2, C56E10.3, C56G2.4, cal-7, calm-1, cat-6, cccp-1, ccep-290, ccpp-6, ceph-41, cerk-1, cert-1, cfap-20, che-11, che-3, cla-1, cle-1, clec-103, clip-1, cls-1, coel-1, D2085.7,
daf-10, daf-19, daf-42, DH11.5, dhc-4, dhhc-11, dop-2, drp-1, dyf-1, dyf-13, dyf-18, dyf-3, dyf-5, dyf-6, E04F6.10, E04F6.6, EGAP1.1, egl-1, egl-18, egl-21, ent-7, ets-5, exp-2, F01E11.3, F07A11.1,
F11G11.4, F13D12.8, F13E6.2, F14H3.4, F16C3.1, F16C3.2, F16C3.3, F16C3.4, F18E9.1, F30A10.11, F36F2.2, F36F2.8, F39H12.3, F41C3.7, F41G4.7, F45E1.1, F46G11.4, F48E3.9, F49E12.8, F49H12.3, F53G12.4, F55D10.4, F57B7.2, F58B4.2, F58D2.2,
F58D2.5, F58H7.1, F59B10.2, F59F3.6, F59G1.4, fbxb-69, fkh-8, flp-14, flp-16, flp-21, flp-24, flp-27, flp-3, flp-5, fmil-1, gar-1, gasr-8, gcy-33, glb-1, glb-14, glb-22, glb-3, grd-12, grl-21, grl-25,
H10D18.5, H35B03.1, H40L08.3, hil-7, hpo-39, hsp-16.2, hsp-16.41, hsp-16.48, hsp-90, hum-2, ifa-4, ift-139, ift-20, ift-74, ift-81, ifta-1, ifta-2, inpp-1, jkk-1, K01B6.4, K04F10.2, K07A1.5, K07C11.10, K07F5.17, K08F8.7,
K09E2.2, K10C2.2, K11H12.7, klp-13, lgc-20, lgc-30, lim-9, lron-3, M110.8, M70.3, madf-5, marc-3, mec-12, mec-15, mgl-1, mjl-1, mkk-4, mks-1, mks-2, mks-3, mks-5, mks-6, mksr-1, mksr-2, mrp-2,
mrps-14, nhr-183, nhr-236, nlp-51, nlp-53, nlp-58, nlp-71, npr-29, nssp-20, nssp-38, nssp-60, nssp-7, nssp-77, nssp-82, osm-1, osm-12, osta-1, pdf-1, pnc-1, pnc-2, R01H2.8, R02E12.4, R05G6.5, R07E5.17, R07G3.8,
R09H10.1, R10D12.10, R10E12.2, rab-28, rfip-1, seb-3, sel-10, spp-22, sqt-2, srb-13, sri-47, srx-117, syd-1, sym-3, T02G5.3, T04C10.3, T05B9.2, T05C12.11, T05C3.2, T05H4.3, T10B5.4, T14B4.8, T15B7.15, T19D12.6, talp-3,
tbca-1, tbcb-1, tctn-1, ten-1, tent-5, tmc-1, tmem-107, tmem-138, tmem-17, tmem-218, tmem-231, tpan-1, tppp-1, trh-1, tsp-7, ttll-9, ttx-7, twk-23, unc-129, unc-25, unc-46, unc-80, unc-83, W03G9.5, W03G9.9,
wdr-60, xbx-1, xbx-4, Y102A11A.9, Y15E3A.3, Y17D7B.10, Y45G5AM.6, Y47D7A.15, Y53F4B.16, Y54G2A.26, Y57G11B.6, Y71F9AL.2, ZC13.2, ZC132.11, ZC443.2, ZC581.3, zchc-1A, ZK287.1, ZK813.5, ZK867.2, ZK938.3, znf-474

Structure: OLQDR
Quadrant outer labial neuron
Identifier: WBbt:0004438
Parent terms: is a head neuron; is a OLQ; part of anterior ganglion (post); part of OL quadrant dorsal right sensillum
